# ATM

Organism: Homo sapiens
Source: Harmonizome dataset NURSA Protein-Protein Interactions
Set type: interacting protein
Association: protein-protein associations by co-occurrence of proteins in complexes recovered using IP-MS
Measurement: protein complex by immuno-precipitation followed by mass spectrometry

ATM serine/threonine kinase. The protein encoded by this gene belongs to the PI3/PI4-kinase family. This protein is an important cell cycle checkpoint kinase that phosphorylates; thus, it functions as a regulator of a wide variety of downstream proteins, including tumor suppressor proteins p53 and BRCA1, checkpoint kinase CHK2, checkpoint proteins RAD17 and RAD9, and DNA repair protein NBS1. This protein and the closely related kinase ATR are thought to be master controllers of cell cycle checkpoint signaling pathways that are required for cell response to DNA damage and for genome stability. Mutations in this gene are associated with ataxia telangiectasia, an autosomal recessive disorder. [provided by RefSeq, Aug 2010] (NCBI Entrez Gene Database, 472)

Genes (6):
KIF21A, SGCZ, TPD52L2, AASDH, SNX25, ZNF728

Link: http://www.ncbi.nlm.nih.gov/gene/472
